TRAM1 (Homo sapiens): relations recorded in curated interaction databases

TRAM1 interacts with APP (BioGRID) [PMID 21832049]; BCAP31 (IntAct/BioGRID) [PMID 18555783]; CCDC47 (BioGRID) [PMID 35271311]; CCNF (BioGRID) [PMID 36114006]; CREB3 (IntAct/BioGRID) [PMID 21516116]; DERL1 (BioGRID) [PMID 19121997]; DOT1L (BioGRID) [PMID 35850772]; DRD2 (IntAct/BioGRID) [PMID 28298427]; E2F1 (BIND) [PMID 12808131]; ELAVL1 (BioGRID) [PMID 19322201]; ESR1 (IntAct/BioGRID) [PMID 11014206, 12612084, 31527615]; ESR2 (BioGRID) [PMID 11014206, 29509190]; FAF2 (BioGRID) [PMID 26389662]; GOPC (BioGRID) [PMID 33961781]; GUCA2A (IntAct/BioGRID) [PMID 32296183]; H4C1 (BioGRID) [PMID 30804502]; H4C11 (BioGRID) [PMID 30804502]; H4C12 (BioGRID) [PMID 30804502]; H4C13 (BioGRID) [PMID 30804502]; H4C14 (BioGRID) [PMID 30804502]; H4C15 (BioGRID) [PMID 30804502]; H4C16 (BioGRID) [PMID 30804502]; H4C2 (BioGRID) [PMID 30804502]; H4C3 (BioGRID) [PMID 30804502]; H4C4 (BioGRID) [PMID 30804502].
TRAM1 interacts with H4C5 (BioGRID) [PMID 30804502]; H4C6 (BioGRID) [PMID 30804502]; H4C8 (BioGRID) [PMID 30804502]; H4C9 (BioGRID) [PMID 30804502]; HLA-A (BioGRID) [PMID 19121997]; HM13 (BioGRID) [PMID 19121997]; MBOAT1 (IntAct/BioGRID) [PMID 26496610]; MEN1 (BioGRID) [PMID 35850772]; NPC1 (BioGRID) [PMID 33144569]; OTULINL (BioGRID) [PMID 31056421]; PHB1 (BioGRID) [PMID 27025967]; PKN2 (IntAct/BioGRID) [PMID 26496610]; PLEKHA4 (BioGRID) [PMID 31091453]; POMK (IntAct/BioGRID) [PMID 32707033]; PRKN (BioGRID) [PMID 35256949]; RNF11 (BioGRID) [PMID 31985874]; SEC61B (HPRD) [PMID 9512475]; SEC63 (BioGRID) [PMID 33957083]; SLC15A3 (IntAct/BioGRID) [PMID 30833792]; TAF1 (BIND) [PMID 12808131]; TCTN3 (IntAct/BioGRID) [PMID 26638075]; TGFBR2 (BioGRID) [PMID 28443643]; TGOLN2 (BioGRID) [PMID 35696571]; TICAM1 (HPRD) [PMID 12721283]; TIRAP (HPRD) [PMID 12721283].
TRAM1 interacts with TP53 (BioGRID) [PMID 32807901]; TPST2 (BioGRID) [PMID 33961781]; TPTE (BioGRID) [PMID 27432908]; TRAF6 (HPRD) [PMID 12721283]; TRIM67 (BioGRID) [PMID 36215168]; UBC (BioGRID) [PMID 28190767]; UNC93B1 (IntAct/BioGRID) [PMID 30833792]; VKORC1 (BioGRID) [PMID 21103663]; ZRANB1 (BioGRID) [PMID 35944360].